NFXL1 (nuclear transcription factor, X-box binding like 1)
Homo sapiens, ChEA3 tissue library, hematopoietic

Content: genes co-expressed with the factor in samples of this tissue

Co-expressed genes (300):
GS1-165B14.2, RP3-395C13.1, INSL3, CTD-2027I19.2, OR5D2P, RP11-321E2.11, TRAPPC2P4, RP11-119F7.6, KRTAP4-5, RP11-589C21.2, RPS29P13, CYCSP41, RP11-701B6.1, RSAD1, AC005539.2, AKAP8P1, RP3-497J21.1, OR10AE3P, FABP12, RP11-686D22.2, CH17-125A10.1, CXADRP1, TTC21B, RP11-163O19.10, RP11-170N16.2,
CDC42EP3, TBC1D2B, OR5J2, GCHFR, PLAC9, MTND4P20, MRPS35P3, GSG1L2, CDK11B, RP11-419L20.2, CPO, TCEA1P1, OR5J7P, RP11-528A4.3, RP11-294C11.7, CTC-503J8.2, FAR1, BTG4, BUD31P2, RCVRN, RP11-507M3.1, IL17REL, DPRXP5, RP11-349G13.1, RP11-325K19.6,
MNT, BTF3P15, ZNF879, GAPDHP26, NMD3P1, AC010412.1, AC022405.1, GLRXP1, NOTCH2, ZNF230, PAX7, RAD51L3-RFFL, LINC02881, FADS2B, RPL30P12, RP11-395G17.1, AC073869.2, WWC2, SNRPCP16, RP11-145E5.5, CTB-113I20.1, KRT3, YES1, OTOG, MYH2,
AC012671.2, EVX2, KCNIP2, HYAL6P, SCNM1, RP11-364P2.2, RPSAP52, RP11-455B2.9, AGA, FAM162B, OR4K5, SERPINB9, TBC1D3B, AC010153.3, RAB43, RHBDF2, PCDHB17P, HSPD1P16, AC004987.9, RPSAP53, NUDT19P5, NBPF12, DLX2, NOD2, P2RX6,
RP11-736K12.1, AC009500.2, RPS15AP6, HNRNPA1P69, FOXN4, RPL32P3, GLDCP1, TSEN15, HADHAP1, RPS23P6, TRIP10, AC024937.4, TADA2B, DSEL, BLOC1S2, NPM1P2, DAND5, ALG11, SUMO4, WDR87, CTB-179I1.1, ZNF234, RPS11P1, SNRNP27, AACSP1,
BTBD10P2, IMPG1, AK3P5, SNF8, MTX1, CTD-2309H9.4, TAF9BP2, RP11-161H23.10, AC024937.6, RP11-478C6.1, RP11-212D19.4, RP11-96C23.12, RPL23AP92, AC002543.2, KCNA6, TRBV7-3, ENPP7P7, NECAB2, GAPDHP71, RP11-10F11.2, CEP170, TMSB4XP2, CCM2L, PANX2, LONRF2P2,
OR5AN1, SPHKAP, RP11-399F4.1, MGAT4EP, JOSD2, AL355480.2, RPL23AP76, CLN3, BRSK2, AK3P3, CHRM3, SEC63, NARS2, GSG1, CCDC42, ATP2B2, CPVL, CTD-2285G11.1, RP11-302F12.2, DDX43P2, RBM11, B3GAT3P1, ZNF440, GAPDHP24, AC006486.9,
RP11-540B6.2, HTATIP2, F2RL1, RP11-700P18.1, PLEKHH1, RP11-310A13.2, MMP13, APC, VPS26AP1, RP11-295B17.6, RP11-493L12.6, RPL7P56, RP11-38C17.1, H2BW2, AIF1L, BCL2L15, CCDC178, RP11-665C16.8, PNPLA3, USP53, ERMP1, GRPEL2, RP1-73A14.1, CEP295, HIVEP3,
RP11-316K19.3, CHAMP1, OR10AD1, YIPF5, LY6G5C, RP11-435I10.4, RAD51AP2, CTD-2651B20.4, CCL3P1, SRP54, IGHVII-20-3, ZNF439, TRAPPC4, RAD50, RP11-498M14.1, MYCBPAP, ZFAND4, RP11-90H3.1, HOMEZ, FHL3, JPH4, ATP5MC1P7, RP11-435I10.5, NTPCR, TLR12P,
RP11-305E17.4, HS3ST3A1, CFI, COPS9, ST13P10, MRPS16P1, RP11-5P22.1, OR7E26P, RPL37P23, RP11-486E2.1, AL022578.1, TMEM78, FAM193A, ASB2, ACTR1A, FAM153CP, EIF2S2P2, CTC-421K24.1, POFUT4, OVOL3, WNT7B, RP11-480I12.9, RP11-483G21.3, EXPH5, SLC24A4,
RP11-557C9.1, CEP63, ADAM17, BAZ1A, NUDT16L1, CRP, SULT6B1, RNF146, RTL4, CEP70, FRMPD2, ATP1B1P1, H1-12P, ZNF581, PHF7, GFPT1, AKT2, THAP2, HAT1, TXK, DNAJA3, SAXO6, AC074121.4, CCDC85C, RP13-672B3.2,
LRRC15, AC000081.2, GPR75-ASB3, RP11-144O23.8, RP11-20O24.4, SPACA5, RIMBP3B, VSX2, PRH1, CCDC140, AC145141.1, C22orf39, TEKT1, SUMO3, ST13P6, GNB3, ERLN, RP11-141C7.3, KCTD21, PCNX4, AC005176.2, MOSMO, AC009303.3, ARPC1A, VGLL4
